microRNA set: Gja1
Species: Rattus norvegicus
Database: miEAA, miRTarBase mature

microRNAs (1):
rno-miR-1-3p
